mitotic spindle astral microtubule
Caenorhabditis elegans, Gene Ontology annotations

Any of the mitotic spindle microtubules that radiate in all directions from the spindle poles and are thought to contribute to the forces that separate the poles and position them in relation to the rest of the cell.

Identifier: GO:0061673
Parent terms: is a astral microtubule; part of mitotic spindle
Aspect: cellular component
Evidence codes: IDA direct assay

Genes annotated directly (2):
- tac-1 (Transforming acid coiled-coil-containing protein 1): located in, IDA PMID:12956952
- zyg-9 (Zygote defective protein 9): located in, IDA PMID:12956952

Complexes and other annotated entities (1):
- Zyg-9/Tac-1 complex: located in, IDA PMID:12956952
